# signal release

Organism: Bos taurus
Source: Gene Ontology annotations
Aspect: biological process
Evidence codes: IEA electronic annotation

The process in which a signal is secreted or discharged into the extracellular medium from a cellular source.

Genes annotated directly (2):
- ADAM17 (ADAM metallopeptidase domain 17): involved in, IEA
- ABCA1 (ATP binding cassette subfamily A member 1): involved in, IEA

Further genes annotated to more specific terms (69):
CPLX1 INHBA SNAP25 LIN7C STXBP2 SNX19 ADCYAP1 CPLX3 VAMP2 LEP SNAPIN VIP LIN7A SELENOT CDK16 SYN2 SYN1 STXBP1 RPH3A PARK7 FSHB SYN3 CPLX2 RAB11FIP2 GH1
SNAP47 RAB11B FKBP1B RIMS1 EXOC3L1 EDN1 CADPS SNCA KCNQ1 RAB3A NIBAN2 CPLX4 STX1B FCER1G RAB1A STX19 SYK EDNRB MAFA SYT1 LIN7B UNC13C RPH3AL FAM3B HNF1B
SLC44A4 FSHR WNK4 SLC30A8 PRKACA SV2A SLC18A2 GHRH PDZD11 HNF1A SYT8 OTOF SNAP29 NOS2 PTPRN INS PRL PPFIA3 CADPS2

Identifier: GO:0023061
Synonyms: signal secretion
Parent terms: is a secretion by cell; part of cell-cell signaling
Child terms with annotated genes: serotonin secretion (2); renin secretion into blood stream (1); dopamine secretion (1); prostaglandin secretion (2); hormone secretion (31); acetylcholine secretion (1); signal release from synapse (32)
